GO term: transport across blood-brain barrier
Species: Sus scrofa
Database: Gene Ontology annotations
Description: The directed movement of substances (e.g. macromolecules, small molecules, ions) through the blood-brain barrier.
Identifier: GO:0150104
Synonyms: transport across BBB; transport across blood brain barrier
Parent terms: is a vascular transport
Child terms with annotated genes: lipid transport across blood-brain barrier (3); xenobiotic transport across blood-brain barrier (3)
Aspect: biological process
Evidence codes: IEA electronic annotation

Genes annotated directly: involved in, IEA (10):
- AGER (advanced glycosylation end-product specific receptor)
- FLVCR2 (FLVCR heme transporter 2)
- SLC16A2 (solute carrier family 16 member 2)
- SLC1A1 (solute carrier family 1 member 1)
- SLC1A2 (solute carrier family 1 member 2)
- SLC1A3 (solute carrier family 1 member 3)
- SLC1A6 (solute carrier family 1 member 6)
- SLC1A7 (solute carrier family 1 member 7)
- SLC5A1 (solute carrier family 5 member 1)
- SLC5A6 (solute carrier family 5 member 6)

Further genes annotated to more specific terms (6):
- A0A900QS94
- ABCC1 (ATP binding cassette subfamily C member 1)
- ABCG2A (ATP binding cassette subfamily G member 2A)
- MFSD2A (MFSD2 lysolipid transporter A, lysophospholipid)
- SLC27A1 (solute carrier family 27 member 1)
- SLC27A4 (solute carrier family 27 member 4)
